Compounds and their targets, DGIdb
Organism: Homo sapiens

AG-370: VDR (DTC); MAPT (DTC); ALDH1A1 (DTC)
4-AMINO-[1,2]NAPHTHOQUINONE: VDR (DTC); NSD2 (DTC); USP1 (DTC)
VITAMIN K3H2: VDR (DTC); PPARD (DTC)
L-161,982 (EP4A): VDR (DTC); PTGER4 (agonist; GuideToPharmacology)
DOCUSATE: VDR (DTC); USP1 (DTC)
DICLAZURIL: VDR (DTC); USP1 (DTC)
LAWSONE: VDR (DTC); USP1 (DTC); ALDH1A1 (DTC)
Falecalcitrol: VDR (TTD)
PMID27454349-Compound-100: VDR (TTD)
PMID27454349-Compound-97: VDR (TTD)
PMID27454349-Compound-101: VDR (TTD)
PMID27454349-Compound-95: VDR (TTD)
PMID27454349-Compound-96: VDR (TTD)
PMID27454349-Compound-98: VDR (TTD)
Inecalcitol oral: VDR (TTD)
S-06911: VDR (TTD)
CTAP-201: VDR (TTD)
PMID27454349-Compound-93: VDR (TTD)
PMID27454349-Compound-94: VDR (TTD)
PMID27454349-Compound-99: VDR (TTD)
PMID27454349-Compound-102: VDR (TTD)
PMID27454349-Compound-91: VDR (TTD)
PMID27454349-Compound-92: VDR (TTD)
VITAMIN D3 ANALOGUE ILX23-7553: VDR (TTD)
DSC-103: VDR (TdgClinicalTrial)
1.ALPHA.-HYDROXYVITAMIN D5: VDR (TdgClinicalTrial); REN (TTD)
BECOCALCIDIOL: VDR (agonist; ChEMBL)
ALFACALCIDOL: VDR (agonist; ChEMBL)
ILX23-7553: VDR (agonist; ChEMBL)
LUNACALCIPOL: VDR (agonist; ChEMBL); CYP24A1 (inhibitor; GuideToPharmacology, TTD)
2MD: VDR (agonist; ChEMBL, GuideToPharmacology)
CALCIPOTRIENE: VDR (agonist; ChEMBL, GuideToPharmacology, PharmGKB, TEND, TTD, TdgClinicalTrial); NFE2L2 (DTC); AR (DTC)
PARICALCITOL: VDR (agonist; ChEMBL, GuideToPharmacology, TEND, TTD, TdgClinicalTrial); BGLAP (NCI)
SEOCALCITOL: VDR (agonist; ChEMBL, GuideToPharmacology, TTD)
DOXERCALCIFEROL: VDR (agonist; ChEMBL, GuideToPharmacology, TTD, TdgClinicalTrial)
INECALCITOL: VDR (agonist; ChEMBL, GuideToPharmacology, TdgClinicalTrial)
DIHYDROTACHYSTEROL: VDR (agonist; ChEMBL, TEND, TTD, TdgClinicalTrial)
ELOCALCITOL: VDR (agonist; ChEMBL, TdgClinicalTrial)
ELDECALCITOL: VDR (agonist; ChEMBL, TdgClinicalTrial)
LG190178: VDR (agonist; GuideToPharmacology)
